microRNA set: Clns1a
Species: Mus musculus
Database: miEAA, miRTarBase mature

microRNAs (10):
mmu-miR-3971, mmu-miR-411-5p, mmu-miR-3079-3p, mmu-miR-3969, mmu-miR-298-5p, mmu-miR-139-5p, mmu-miR-541-5p, mmu-miR-3105-5p, mmu-miR-5133, mmu-miR-151-3p
